# MP_ABNORMAL_HAIR_GROWTH

Organism: Mus musculus
Source: MSigDB 2026.2.Mm, Mammalian Phenotype Ontology

any anomaly in the amount of hair or abnormal onset of hair growth cycle or development, or abnormal hair pattern

Members (230):
1700008O03Rik, 4933402N03Rik, Aars1, Acd, Acer1, Acp2, Ahr, Aifm1, Alk, Alx4, Apoe, Aqp2, Arhgap1, Ass1, Atf4, Awat2, B4galt1, Barx2, Bcat2, Bcl2a1a, Bmal1, Brca1, Btd, Cask, Cbs,
Cc2d2a, Cchcr1, Cd109, Cd44, Cdk5rap2, Cdsn, Cers4, Cidea, Clcn1, Cldn1, Clps, Cnr2, Col17a1, Col19a1, Col1a1, Coq9, Csgalnact1, Cst6, Ctc1, Ctnnb1, Ctse, Ctsl, Cux1, Degs1, Dgat1,
Diaph1, Dnah17, Dsc1, Dsg3, Dsg4, Dsp, Dst, Duoxa2, E2f2, Ebp, Eda, Edar, Edaradd, Efemp1, Efemp2, Egfr, Elovl3, Eml1, Ercc2, Fa2h, Fam83h, Far2, Fgf5, Fhit, Foxe1,
Foxn1, Foxp3, Foxq1, Fras1, Frem2, Gata3, Gk5, Gli2, Grhl1, Gsdma3, Gt(ROSA)26Sor, Hells, Hephl1, Hmga2, Hoxb8, Hoxc13, Hr, Htra2, Ids, Idua, Ikbkg, Il18rap, Inhba, Irf2, Itgb2,
Itgb6, Itpkb, Itpr3, Jak1, Kit, Kl, Klhl24, Krt17, Krt27, Krt71, Krt76, Ksr1, Lbr, Ldlr, Lef1, Lipi, Lmna, Lncpint, Lpin1, Lrig1, Lrp6, Lrrk2, Lyst, Map1b, Mcm2,
Mecp2, Mmp14, Mocs2, Mplkip, Mpzl3, Msx2, mt-Rnr2, Mthfr, Nags, Ndufs4, Nek1, Nexmif, Nfkbiz, Ngf, Nsdhl, Nsun2, Ntmt1, Oat, Orai1, Otc, Pbx4, Pcdh1, Pdx1, Pkp3, Plcd1,
Pld4, Polg, Porcn, Ppp1r13l, Ppp2r5a, Prkn, Prss53, Prss8, Psmb10, Ptch1, Ptch2, Ptpn6, Pts, Rag2, Rasal2, Rassf9, Recql4, Relb, Rgn, Rhbdf2, Rora, Rps9, Rtbdn, Runx3, Rxra,
Scarf1, Scd1, Scd2, Scg5, Sdc3, Sfn, Sgk3, Sharpin, Shh, Slc27a4, Slc30a4, Slc5a7, Slitrk5, Soat1, Sox18, Sox21, Sp6, Spink1, Spta1, Sptbn1, Srcap, St14, Stat5b, Sufu, Tal1,
Tars1, Tbk1, Ten1, Terc, Thra, Ticrr, Timm23, Tmem178b, Tmem79, Tmprss6, Tnf, Tom1l2, Tpp2, Traf6, Trp53, Trp63, Trps1, Trpv3, Ttc7, Tusc2, Twist2, Vcp, Vdr, Vldlr, Zdhhc13,
Zdhhc21, Zeb1, Zfp36, Zfp462, Zmpste24

Exact source: MP:0002073
